Compound: MERCAPTOPURINE
Species: Homo sapiens
Database: DGIdb

Targets (45):
- ALDH1A1 (aldehyde dehydrogenase 1 family member A1): DTC
- BAZ2B (bromodomain adjacent to zinc finger domain 2B): DTC
- CNNM2 (cyclin and CBS domain divalent metal cation transport mediator 2): PharmGKB
- COMT (catechol-O-methyltransferase): PharmGKB
- CPT1A (carnitine palmitoyltransferase 1A): PharmGKB
- CYP1A2 (cytochrome P450 family 1 subfamily A member 2): DTC
- CYP2A7 (cytochrome P450 family 2 subfamily A member 7): PharmGKB
- CYP2C19 (cytochrome P450 family 2 subfamily C member 19): DTC
- CYP2C9 (cytochrome P450 family 2 subfamily C member 9): DTC
- CYP2D6 (cytochrome P450 family 2 subfamily D member 6 (gene/pseudogene)): DTC
- CYP3A4 (cytochrome P450 family 3 subfamily A member 4): DTC
- FOLH1 (folate hydrolase 1): PharmGKB
- FTO (FTO alpha-ketoglutarate dependent dioxygenase): PharmGKB
- GATA3 (GATA binding protein 3): PharmGKB
- GNMT (glycine N-methyltransferase): PharmGKB
- GSTP1 (glutathione S-transferase pi 1): PharmGKB
- HBB (hemoglobin subunit beta): DTC
- HLA-DQA1 (major histocompatibility complex, class II, DQ alpha 1): PharmGKB
- HLA-DRB1 (major histocompatibility complex, class II, DR beta 1): PharmGKB
- HPRT1 (hypoxanthine phosphoribosyltransferase 1): TEND, TdgClinicalTrial
- IDH1 (isocitrate dehydrogenase (NADP(+)) 1): DTC
- IGHMBP2 (immunoglobulin mu DNA binding protein 2): PharmGKB
- IL2RA (interleukin 2 receptor subunit alpha): NCI
- IMPDH1 (inosine monophosphate dehydrogenase 1): PharmGKB, TTD
- KDM4A (lysine demethylase 4A): DTC
- KDM4E (lysine demethylase 4E): DTC
- MTHFR (methylenetetrahydrofolate reductase): NCI
- NFE2L2 (NFE2 like bZIP transcription factor 2): DTC
- NT5C2 (5'-nucleotidase, cytosolic II): CIViC, PharmGKB
- NUDT15 (nudix hydrolase 15): CIViC, FDA
- PNPLA3 (patatin like domain 3, 1-acylglycerol-3-phosphate O-acyltransferase): PharmGKB
- PPAT (phosphoribosyl pyrophosphate amidotransferase): inhibitor; ChEMBL, TTD
- PRPS1 (phosphoribosyl pyrophosphate synthetase 1): CIViC
- SLC22A1 (solute carrier family 22 member 1): PharmGKB
- SLC28A2 (solute carrier family 28 member 2): PharmGKB
- SLC28A3 (solute carrier family 28 member 3): PharmGKB
- SLC29A1 (solute carrier family 29 member 1 (Augustine blood group)): PharmGKB
- SLC29A2 (solute carrier family 29 member 2): NCI
- TDP1 (tyrosyl-DNA phosphodiesterase 1): DTC
- TP53 (tumor protein p53): DTC
- TPMT (thiopurine S-methyltransferase): CGI, FDA
- TYMSOS (TYMS opposite strand RNA): PharmGKB
- UGT1A1 (UDP glucuronosyltransferase family 1 member A1): PharmGKB
- VCAM1 (vascular cell adhesion molecule 1): NCI
- XDH (xanthine dehydrogenase): PharmGKB
